lateral habenular nucleus, right
Homo sapiens, Harmonizome dataset Allen Brain Atlas Adult Human Brain Tissue Gene Expression Profiles

Set type: tissue
Association: gene-tissue associations by differential expression of gene across tissues
Measurement: gene expression by microarray

High expression (1643):
GNA12, LRIG1, CBL, POPDC1, FAM167A, NDRG2, CPS1, SDC3, SLC6A12, PSD2, FBXW4, GREB1L, ACBD5, GLUL, HIGD1B, PTN, COX20, PSMB8, SLC43A3, TCN2, LRRC8A, CYREN, TRIM47, ENG, LRP1,
TNS3, LRP1B, ADCYAP1R1, GDAP2, PMFBP1, TRIM8, ATP1A2, C2orf72, GDF1, GJB6, LRP4, S100A16, TLCD1, FYN, CHDH, PLPP3, GPSM2, SPTBN1, PRTG, FGFR3, TAP1, SNTA1, LOC100129034, ATPSCKMT, GALR1,
MTSS2, RPGRIP1, SIPA1, PLIN1, ICAM2, ADCY4, EAF2, ACOT12, RHOJ, FTSJ3, PTH1R, SOCS4, ASRGL1, AHCYL1, S1PR1, SLC6A11, SLC19A3, ST8SIA4, CLEC14A, BATF2, APOL6, SH3BP2, CENPL, CGNL1, RNF180,
ARHGAP15, OASL, PLCH1, GAN, BCAN, POU2F2, ADORA2B, MED13, SLC25A18, LOC148413, CST3, ATF7IP, ZEB1, DAG1, ADGRG1, SLC38A5, TAS2R4, NCAN, OVCH1, PHGDH, GPC6, CTSH, ST13P18, METRN, SLC25A33,
SLC6A13, GZMA, SYT15, SRGAP1, IFI44L, ATP1B2, PURA, RNPC3, ATXN7, EFEMP2, N4BP1, TMEM204, ASPH, ASCL1, SYNJ2BP, ADHFE1, MEGF6, FAM120B, FGF10, FZD10-AS1, DGLUCY, STARD7, LRRC17, NECTIN2, LHX9,
EGFR, LRRC55, IPO8, ADRB3, CRIPTO3, TCHP, SLC39A12-AS1, GABBR1, GGT5, SLC25A48, TUBB1, MFHAS1, ONECUT1, TIMP3, GEMIN5, NOD1, HYAL2, DYNLL2, CPED1, PARP9, ACACB, PDGFRB, LOC100131294, SMOX, KMT2A,
YES1, TAS2R5, ZFP62, ZNF106, CLDN5, JAM2, WFDC1, OPRM1, DCAF5, HPSE2, PRDM11, IMPA2, TNFSF10, GPAM, MAX, IL17RB, PCDH11X, RAB34, CRTAP, KMT2C, TPR, IFITM1, LAMA4, H2BC7, GLUD1,
MIB1, CDK11B, MT1H, LOC727799, EPAS1, ACP6, HEXA-AS1, SDE2, LAMB2, SLX4IP, LGR5, UHRF1, PRKD1, CHRNB3, DDX42, PXDC1, WWC3, GIMAP7, GUSBP1, SLC3A2, NWD2, GTF2IP1, ZNF257, SASH1, HLA-B,
PLA2G5, FLT1, MRO, SUPT20H, HLA-C, APOE, TWNK, MCC, VAV3, DDX60, ZNF366, MYBPC1, CHPT1, ATOH8, RCAN1, MTUS2, SBF2, C3orf70, SREBF1, CYP3A7, TM4SF1, NT5C2, GNG8, TSPAN13, CCDC9B,
CDC14A, ZMYND11, EIF4EBP2, CEP63, HLA-H, KCNE3, PTTG1IP, SLC25A5-AS1, ZNF260, PNRC2, ZNF81, DOCK1, ZNF585B, ZHX3, ZNF275, SAFB2, OR4N2, GRIK4, METTL16, DIPK1C, PRODH, SFXN5, METTL18, H2BC13, ACIN1,
ID3, ST13P1, UPF3A, AGO4, GTF2I, H2AZ2, FLNA, ZNF608, ARHGAP42, GIGYF2, CYP4Z2P, IFITM2, NBPF4, HADHB, FER, ZNF462, FUBP3, NAP1L6P, PALS2, ZFP3, IFNAR2, IKZF4, MICALL2, CCNK, GLUD2,
GALNT4, HAUS4, SUGCT, HLA-E, ELOVL2, SUMO4, COA5, PCSK2, C1QTNF1, NPHP3, ACOX1, TBC1D17, CD46, DSC2, SPX, PCDHGA12, NEMP2, COL28A1, GUCD1, WWC2-AS2, TMTC2, TCERG1, MED12, GRID1, MRAS,
LINC01249, ABCD3, SLC18B1, VSTM4, PTER, TARP, TST, EGFL6, SMG6, TP53RK, CIPC, ZNF197, DHX32, EIF2AK1, LOC730101, KCNMB3, LIFR, SNX19, KANK3, TBCEL, ACVRL1, H2BC6, CCM2L, NBPF10, TRPM3,
RBM6, SLC15A2, RGMB, SLC5A6, NUP214, ZBTB43, TSC22D4, PPP2R1B, NR1H3, PLSCR4, SHE, ZCCHC9, SUCLG2, MPHOSPH8, TRIL, NOL8, GPR75, CNNM2, ZNF790, MSRB3, NBPF8, CLPX, HPR, POU4F1, ARHGAP11A,
SLITRK2, SLC13A3, DEF6, ZNF483, PIGU, SMARCC1, CTTNBP2NL, MACF1, SLC44A2, MYLK2, KDM3B, INTS12, MASP1, CAMKMT, FBXO8, HLA-J, H2BC26, KCNH8, ACSS1, ITM2C, ZNF621, TNC, SLC4A4, RAB40A, KLF4,
SPATS2L, GUSBP2, SALL3, C2orf76, ASF1A, STIMATE, GSTM1, YBX1, CD48, AQP4, ZNF252P, TRAF3IP2, CHFR, CWC15, MSANTD4, NOTCH2, FASTKD1, GJA1, IFIT3, RUFY1, PRKD3, ZNF512, DNAJB6, RAB13, BTN3A2,
GSTM4, DDX3X, FOXP4, ARID1A, LOC283861, FKBP14, BLID, HLA-A, PHYHD1, GART, ITGB5, ZBTB26, RIMBP3, SLC2A4, CLNS1A, DNAJC15, RABGAP1, SLC12A1, DBI, SLC19A1, SNX11, DDR2, CDC26, GSDME, DTNA,
NAV2, CFH, SNORC, ARAP1, KNCN, ZSCAN32, RFX4, TDRG1, ZNF532, PMP2, CARD8, TRAM2, ILK, CCDC80, DDR1, OR4N3P, FADS1, PCDHGA1, RAB9A, SLC6A9, LINC02880, MYO7A, FICD, BAALC, VPS8,
BMPR1A, TICAM2, TPTEP1, H2AC17, PARP14, TRIM33, TUG1, PDE4B, LUC7L, HMGCL, LAMA2, RNF213, ABCA1, COL9A1, PROM1, TTC14, ABCG2, AGMO, COPS7B, DENND2B, MTTP, MFN1, JAKMIP3, DDX59, GPR146,
FAM107A, NADK2, RIPK1, GORAB, BRD3, DPEP2, ENAH, PHKA1, TPPP2, SLC22A6, GPR137B, DENND2A, ACE2, POLA1, OTX1, GAB2, ZNF271P, GFAP, PLEKHA7, THBS4, PEX2, NAIP, ADGRL4, NEK9, NCKAP5,
SEC24C, GPER1, LDB1, ABAT, CLIP2, FTH1, EIF2D, LINC00310, PGBD2, RFTN2, AIFM3, DBX2, ARPIN, PAWR, TCF7L1, MLC1, MYOM1, SORD, PBXIP1, CBLN2, LARP7, PLEKHA4, ETS1, RNF20, CYP27A1,
ATP13A4, DAXX, CBX5, ZNF558, F2RL2, FPGT, CMTR2, TTYH1, APPL2, HINT3, TMX1, BMPR1B, TAOK1, PARD3B, CLEC3B, F3, ADGRA3, DSE, CEACAM22P, CFTR, CCDC125, ROCK1, ANGPTL4, MINAR2, AGT,
GNLY, STON2, HNRNPL, LFNG, NIPBL, KLKB1, CDK2AP1, ZNF592, ITPR2, PCYT1A, GRAMD2B, IL1R1, SNX18, PPARA, H3C4, RAD51B, SMG1P7, ID4, IWS1, CDK2AP2, PLIN5, ZNF555, CARD6, CD81, ITSN1,
FAM181B, ITPRIPL2, EGLN3, CCDC102A, LRRFIP2, STX17, UBE2H, ERCC6, DECR1, MT1E, LOC389831, NBR1, CCDC148, ITGB4, WWC1, LZTS2, SLC39A12, APLNR, TGM2, F13A1, GASK1B, DHRS1, NWD1, FOXF2, NAV1,
GPR4, CLDN7, MSI2, ANTXR1, ABCC9, ACSS3, RP2, MFSD8, ARSB, ADNP, KDM2A, CDC73, RXRA, ZNF438, FAM204A, GAREM2, RETSAT, KIAA0930, MUC20, OGFRL1, REXO4, FKBP15, TGIF2, MAPK4, CLDN23,
SULT1C4, NOP14, ARIH1, CUEDC1, OPHN1, RRBP1, PGPEP1, TMBIM6, SLFN5, CYP1B1, LYPLAL1, ZNF840P, MFAP3L, DAAM2, CEP135, LOC100132831, SCRN1, MYO10, TCF7, SMO, PLCD3, GUSBP11, FAM124B, LCK, SLIT2,
PAPOLA, LOC253842, CYP2C8, PRY2, PTPN21, TMEM198B, ZNF684, BROX, TMEM140, SOX2, TP53I11, DENND2C, LINC02249, NCAM1, BLTP3A, ZMYM4, MROH7, EMP3, FOXQ1, TSPAN3, TET2, PDE11A, PLIN3, ID1, CLCC1,
PON2, TTC38, POGLUT3, ITSN2, ABHD1, POFUT3, OS9, GALNT10, DAPK2, USP38, ALMS1P1, TTLL4, PBLD, RUNX2, GSDMD, TAF1, VEGFC, CHRAC1, EZR, MANEA, C1GALT1C1, TRIM56, RIN2, MBL1P, PPP1R12B,
CD34, ZNF683, HMGN5, ZNF664, ANKRD17, FGF2, SLC24A1, ADAMTS9, NKG7, SLC30A10, KIF13A, VGLL4, GTF2E1, KDM5A, FBXL13, NEK7, RAB31, HMGB1P1, C4A, ADAM8, TSLIG2, PIPOX, PLCB3, ECE1, NXN,
PMS2P1, CES5A, TRIM34, RNF182, ITGA6, PLXNB1, RUNX1-IT1, SCUBE1, SPRTN, H2BC3, ABL1, THADA, CTNS, GASK1A, GIMAP5, NMI, MYORG, STXBP4, TOM1L2, FAH, CLIC3, RNF135, VEGFB, TMEM123, DYNC2H1,
FAT1, COL25A1, ERAP2, TMT1A, CCL2, IRAK4, TNFRSF1A, SAMD9, ZNF619, NCAM1-AS1, CCNG1, PTPN11, DOCK7, EFEMP1, CYBRD1, LPAR4, GTF2H2B, TOR1AIP1, F11, SMG1P5, CFHR3, PCDHGB2, ETFA, ZNF32, AMIGO2,
CYP4F12, ZNF660, CDV3, CERS1, ZNF114, ZNF711, LTO1, NLGN4X, FAM111A, CCDC121, MT1F, ADGRF5P2, PSPC1, ZNF471, SH3PXD2B, ARHGAP5, FCGBP, AHNAK, BBS4, CARINH, MYO1H, TAB2, GRAMD1C, ZNF334, CCL5,
CASC3, GNPTG, ANP32BP1, KLHL9, LOC729088, DNAJC3, TM4SF18, RAB29, SLC2A10, C7orf25, FHL3, ALDH6A1, LEMD2, TPP1, RBM17, A2M, TOM1L1, SEMA3G, IL20RA, DLK1, PDPN, SS18, TJP2, KCNH7, CFAP126,
MTF1, FN1, ZNRF2P1, ABCG1, UBXN4, CHRNA3, CBX1, H1-4, EOGT, LOC732272, DCAF7, MARCKSL1, STPG2, H2AC20, DHFR, FIRRM, CTSO, SNTB1, PLCG2, ICAM3, ARHGAP19, ADGRF5, PPP4R1, TAF9B, LRRC58,
GLIPR1L2, FBXL7, C10orf105, KANK1, B2M, RABEP1, ITPR3, PSAT1, CCDC17, BST2, PPP1R13L, SLC30A1, FTO, CCNT1, FOXC1, ZNF229, ZNHIT6, IKZF1, ABCC4, ZKSCAN1, FMR1, CASC2, GOLIM4, TMTC4, SUOX,
KDM5D, STOM, DTX3L, THSD7A, ZDHHC18, ZNF100, DCTN4, TMEM168, CEP85L, C1orf54, CHST14, BHMT2, ARHGEF26, APCDD1, PATZ1, TP53BP2, ZNF768, TMEFF1, ABCB1, PI4K2B, GOLM2, MMP14, SETD7, SUGT1, PIGN,
SORBS1, DDX60L, DRC3, ZMYND12, TFDP1, ZNF606, YAP1, POMT2, INSYN2B, ENTREP1, ANKFY1, CCRL2, PCDHGB6, ARLN, RIBC1, HSPA1B, ZNF19, OSGIN2, VSIG2, WDR49, CASP7, MIER3, TBC1D2B, CLEC2D, PCDH10,
PATL1, WASF2, OCLN, SPINK2, ING4, IRX2, FANCF, MIR9-1HG, EGLN1, LLGL1, CSRP1, CNOT4, ZNF662, ST6GALNAC2, DNAJC28, MCL1, ZNF674, YBX2, UBR2, ABHD11, DERA, ANO8, TMEM170A, RNF217, SRSF5,
KCTD3, KIF27, ZNF37A, BRD10, TNFRSF11B, SPAG16, ADAM10, ADAM20, ITPRID2, LOC145783, RBP1, PGGT1B, PCDHGA3, RERGL, SLED1, CD109, PEAK1, SEPTIN11, PECAM1, HTATSF1, CLIC6, MCCC2, CYSLTR2, BMP2K, PAICS,
NUMA1, BCL2L11, ZNFX1, PLAAT4, MIR3667HG, PNN, EDNRB, MKRN3, LUZP2, SMAD6, PABPC1, ECM2, FBXL3, LPP, CD72, CFAP418, MAOA, PALLD, ACOT2, D2HGDH, TRMO, USP40, NKAIN4, TMLHE, MOB3A,
EBAG9, FERMT2, CLIC4, XRCC4, DCHS1, CDC5L, MAP7D3, PLCE1, ARRDC4, SPATA6, CCND1, SLC10A7, LOC440792, ST6GALNAC1, RASL12, TRAF3IP3, DARS1, INTS14, PDIA3, GXYLT1, PIGA, OSMR, MECP2, TDRD3, MFGE8,
EFHB, DRC2, EMILIN1, DUSP18, RPN2, ALOX12P2, C9orf78, CMTM8, POM121L9P, HAPSTR1, PAOX, SPTSSA, ERI2, PCDHB16, FOXL2, LCA5, CFAP44, FLJ21408, SCAND1, TIGD4, CFAP210, CYB5R5, STK3, ZCCHC24, H2BC17,
HCN3, SGPL1, SAA1, IL4R, MDM4, CHRNA6, NUP43, KAT6B, LCOR, SIAH1, CAT, CARD10, EPHX2, SHISAL1, DUSP16, PFN4, NRM, FCHSD2, ANKRD30B, ESF1, ITPKB, SMG9, ACADM, AP4E1, SRRM2,
MSH5, HPS5, HSD17B14, ZNF780B, NONO, MARVELD2, ZFHX4, FANK1, DICER1-AS1, MPST, EYA2, P2RY14, DHTKD1, OTUD1, PARD3, RFX2, PLCD1, ZMAT1, HBP1, GPANK1, CFAP43, STK33, BTBD8, THAP9, UBE2J1,
ACSL5, CEP112, SUMF2, PLTP, KIF20B, MTNAP1, EPB41L2, IQUB, GALK2, KAT2B, BAZ1A, APOBEC3G, ARHGAP28, CAPS, IFT38, PSME1, SCAF11, MRE11, SMA4, IGSF3, ULK4P3, ZNF208, CT45A6, NUP37, DCP1B,
MIR100HG, TOP1P1, C1orf56, SLC15A3, SCGB1D1, PCYT1B, GATC, MT2A, PPP1R8, NT5E, SERPINE2, CRAT, SOX9-AS1, MAP4K4, CDPF1, E2F7, C19orf44, MOV10, SLC35A5, TMEM88, WDFY3-AS2, NSRP1, TCF3, SERPINI2, ZCCHC3,
SERPINA3, SIX1, KLF2, GJB2, HSPA5, PYGO1, ARHGAP21, COLEC12, PPP2R5A, SETMAR, NFXL1, DST, DNAJC1, DUS4L, KHSRP, RCBTB2, KDELR2, LCA5L, NRP2, ZNF765, ANKRD40, TCF12, N4BP2L2, CAPN8, SLC7A11,
WASHC2C, NCAPD2, DKC1, OR11H4, FGF1, CD84, ITGBL1, GALC, PGRMC2, STEEP1, H3C1, ZNF426, IFIH1, KIF26B, SLC38A3, PMS2P2, HSDL2, HIBCH, PAXIP1-AS2, CASP1, ZNF24, ACADS, PITPNC1, GOLGA1, GBP1,
OR2M4, COMT, MS4A6A, FLI1, C9orf43, CRKL, DYNLRB2, RNASE6, TLK2, FLJ30901, KCTD18, ARHGAP11B, RPRM, DUS2, CRIPAK, PLSCR1, RHBDD1, EDNRA, CYP4F11, STX8, CCNI2, CYP2J2, CCDC163, CYP4V2, TNIP2,
DNAI1, IQGAP2, PHF8, PEX11A, BMP7, VTI1A, ULK4, DHX57, PRDM5, PTAR1, TAPT1-AS1, TFCP2L1, HVCN1, SERPINB6, NR4A2, NOTCH1, VCX2, FAN1, FGGY, SEMA3D, HEPH, PPFIA1, CDK5RAP2, CLDN6, RSPH4A,
LOC646719, PGGHG, CRNDE, CC2D2A, BBS9, CCDC81, TXLNG, HIPK3, ANKRD35, EPS8, TRAF1, CFI, SEMA3B, STAT5B, GTF2IRD2P1, TWF1, TRPV3, HYDIN, IFT81, RARRES2, CADM4, LOC100130811, EFCAB14, IFT70B, NEK11,
CYTH4, ZNF311, GLIS3, ARHGEF6, LINC03122, SGPP1, IGF1R, ZKSCAN8P1, LEF1, WDPCP, KPNB1, ZNF511, TGFBR2, AGPAT5, BRCA1, UBQLNL, DNAH3, FAM89A, TMEM216, BBOX1, RCC1L, LOC442113, AMER2, H3C7, ZNF358,
ZNF252P-AS1, KATNAL2, RO60, OAS2, MTM1, USP17L8, SLC1A3, SELE, EPSTI1, NKAP, ARGLU1, RASSF4, GPATCH2L, ZNF713, SEPTIN4, PCDHGC3, CNOT1, MARCHF7, SEPSECS, HOMEZ, AEBP1, ROBO4, BBOF1, CCDC191, SLC25A29,
XAF1, TNFRSF10C, RIT1, TPH1, SREK1, ALDH2, LPAR1, NEK4, COL14A1, ERBIN, APLN, SERINC5, PLEKHB1, FOXS1, NECAP2, QTRT2, FBH1, DNAAF9, GINM1, RAI14, NBPF7P, MIS12, C16orf89, DNM2, PARP12,
MORC2, GNG11, ZSCAN29, EDN1, ST6GALNAC3, ZNF704, TCHH, SLC16A1, RSAD2, TMEM35B, KATNIP, CCDC8, TTLL11, APP, VWA2, CD302, CDC14B, SMAD5, HSF2BP, NHLH2, METTL2A, RFC1, SFRP2, QNG1, LOC441601,
ZNF485, MUC3B, IPO7, SFRP4, ARNT, ZNRF3, CLCA4, SLC25A51, PLXNB3, ZNF181, AMD1, HESX1, TMEM47, IRX6, RSRP1, DMGDH, SPAG6, QSER1, TLR3, MID1IP1, ALDH5A1, AHSA2P, ARHGEF10, RGS22, ANO10,
PMVK, PHLPP1, MBD2, P2RY1, ZNF581, TYW1B, KIAA0586, SAMD1, FOXJ1, GBP3, PRMT6, SPPL2A, MS4A6E, NKAPP1, BACH1, ELAC1, ZKSCAN2, ICAM1, MEGF10, GOLPH3, FZD6, HCP5, FAM120A, TMUB1, UPF2,
JAKMIP2, MTND4P12, PIRT, DNAI3, SLC39A11, SLC7A2, PHEX, CPNE2, IFT56, HSPA12B, KLF12, TXNDC15, TFEC, ZNF853, PSMB9, NECAB2, UAP1L1, ZFP36L2, ELOB, LOC644422, SOX9, GMDS, H2BC14, DRC8, SHLD2,
KIF4A, MGAT4C, OR2AK2, MX2, RLIM, ARAP2, ZNF404, POPDC3, GATM, TTPA, TMOD3, ZBTB11-AS1, ATP10A, AMFR, MCFD2, ASAH1, NRDE2, LMAN1, NPL, EYA1, MPEG1, PKP4, THOC1, CASP10, LRRC9,
LPXN, ZC3H14, MTURN, CXorf38, SLC60A2, PHYH, LOC392264, FES, UBE2L6, UPB1, ECSCR, IFT88, PREX2, SPOUT1, LOC100132249, VEGFA, MOCS1, ITM2A, HEG1, DNAI4, PIP5K1A, VCX, STMP1, FGR, FSTL1,
RAB11FIP1, PROCR, DYNC1LI2, HMGN3, DR1, IQCH, PDE6D, MTARC1, CAPN2, ISG20, LAMC3, SP110, BTN3A1, SYNM, ZKSCAN3, LINC00997, YIF1A, NINJ1, ADGRG6, DBR1, MCUB, TBC1D32, UTP20, PIK3CA, EIF4G3,
NRF1, THBS2, MOB1A, GM2A, ATAT1, KIF5B, LOC100130691, FIP1L1, WDR55, TMEM184A, FAM241A, OTUD7B, PRORP, SP2, CCR5, HMBOX1, HES4, WDR27, INVS, GIMAP2, OTUD6B, C19orf18, NOTCH2NLA, ANKIB1, NOTCH3,
LINC00472, LBR, FLJ16124, C1QTNF8, TMEM200C, DAZAP2, GMPR, RPE65, RIGI, RAMP1, SCARNA17, ADNP2, PAIP2B, COL6A2, SELENBP1, KCNMB2, ARL6IP6, FRMD4B, ERAP1, CYTIP, EVI2B, MBOAT2, GHR, SLC35B2, MBP,
HIC1, CRABP2, TMSB15A, OMA1, PPP1R42, TNPO2, AZGP1, WTIP, OOEP, KIDINS220, ERLIN2, MRPL45P2, SNED1, LPAR6, LEPROT, RAB7A, CHST3, PAMR1, PCDHGB1, ARHGAP31, FXR1, CDH20, RNPEPL1, LCNL1, CEP97,
ALKBH8, ADCYAP1, RHOQP3, COBLL1, H2BC4, SNAP23, GPX8, UBAP1, AQP1, UBA7, ZNF594, MAPKAP1, POLR2J, SPAG8, CFLAR, SLCO1A2, ISYNA1, CYYR1, RAP2C, CALD1, HOMER2, KIF1C, SYT6, RPL4, BCL2L13,
SAMD3, PLA2G12A, CWF19L1, ONECUT2, EEF1A1P24, THNSL2, GNAI2, FAT3, MIR17HG, TEX2, DLC1, H1-2, NOL7, FAAH, METTL4, CHI3L2, HIP1R, GDPD2
